detection of bacterium
Arabidopsis thaliana, Gene Ontology annotations

The series of events in which a stimulus from a bacterium is received and converted into a molecular signal.

Identifier: GO:0016045
Synonyms: detection of bacteria
Parent terms: is a response to bacterium; is a detection of other organism
Aspect: biological process
Evidence codes: IDA direct assay; IMP mutant phenotype

Genes annotated directly (3):
- EFR (EF-TU receptor): acts upstream of or within, IDA PMID:16713565
- FLS2: acts upstream of or within, IMP PMID:10911994
- RPS2: acts upstream of or within, IMP PMID:11333251
